GO term: nucleosomal DNA binding
Species: Gallus gallus
Database: Gene Ontology annotations
Description: Binding to the DNA portion of a nucleosome.
Identifier: GO:0031492
Parent terms: is a chromatin DNA binding; is a nucleosome binding
Aspect: molecular function
Evidence codes: IBA biological aspect of ancestor; IEA electronic annotation; IMP mutant phenotype

Genes annotated directly (1):
- H1-0 (H1.0 H5 linker histone): enables, IMP PMID:26212454; IBA

Genes annotated directly: enables, IBA (7):
- A0A8V0YP06
- H1-01 (H1.01 linker histone, cluster member)
- H1-010 (H1.010 linker histone, cluster member)
- H1-03 (H1.03 linker histone, cluster member)
- H1-1L (H1.1L linker histone, cluster member)
- H1-1R (H1.1R linker histone, cluster member)
- P09987

Genes annotated directly: enables, IEA (6):
VRK1 HMGN4 HMGN1 RCC1 HMGN2P46 HMGN5
